Organism: Rattus norvegicus
Source: Reactome, Enrichment Map gene sets
Note: members projected from human orthologs

Genes (16):
Areg, Btc, Csk, Egf, Egfr, Ereg, Gab1, Grb2, Hbegf, Pag1, Pik3ca, Pik3r1, Ptpn11, Pxn, Src, Tgfa

Pathway: GAB1 signalosome
Identifier: R-RNO-180292.1
